Organism: Homo sapiens
Source: Harmonizome dataset ENCODE Histone Modification Site Profiles
Set type: histone modification site profile
Association: gene-histone modification site profile associations by modification of histone near gene in cell line
Measurement: histone DNA-binding by ChIP-seq

Genes (2163):
A2M A4GALT AAAS AACS AADAT AAGAB AAK1 AAMP AANAT AAR2 AARS1 AARS2 AARSD1 AASDH AASDHPPT AASS AATF ABAT ABCA1 ABCA12 ABCA13 ABCA17P ABCA2 ABCA3 ABCA5
ABCA7 ABCB10 ABCB4 ABCB6 ABCB7 ABCB8 ABCB9 ABCC1 ABCC10 ABCC2 ABCC4 ABCC5 ABCD1 ABCD2 ABCD3 ABCD4 ABCE1 ABCF2 ABCF3 ABCG1 ABCG2 ABCG4 ABHD10 ABHD11 ABHD13
ABHD14A ABHD14A-ACY1 ABHD14B ABHD16B ABHD17C ABHD2 ABHD3 ABHD4 ABHD5 ABHD6 ABHD8 ABI2 ABI3 ABI3BP ABL1 ABL2 ABLIM1 ABLIM2 ABLIM3 ABR ABRA ABRACL ABT1 ABTB1 ABTB2
ABTB3 ACAA1 ACAA2 ACAD10 ACAD11 ACAD8 ACAD9 ACADS ACADSB ACADVL ACAP2 ACAP3 ACAT1 ACAT2 ACBD3 ACBD5 ACBD6 ACCS ACD ACE ACER2 ACER3 ACHE ACIN1 ACKR3
ACMSD ACO1 ACO2 ACOT11 ACOT13 ACOT2 ACOT7 ACOT8 ACOT9 ACOX2 ACOX3 ACP1 ACP2 ACP6 ACSF2 ACSF3 ACSL1 ACSL3 ACSL5 ACSS1 ACSS2 ACSS3 ACTA1 ACTB ACTG1
ACTL6A ACTL8 ACTMAP ACTN3 ACTR10 ACTR1A ACTR2 ACTR3B ACTR3C ACTR5 ACTR8 ACVR1 ACVR1C ACVR2A ACVR2B ACVRL1 ACY1 ACYP1 ACYP2 ADA ADAM10 ADAM15 ADAM17 ADAM22 ADAM23
ADAM8 ADAM9 ADAMTS1 ADAMTS10 ADAMTS12 ADAMTS14 ADAMTS15 ADAMTS16 ADAMTS17 ADAMTS19 ADAMTS2 ADAMTS20 ADAMTS3 ADAMTS4 ADAMTS5 ADAMTS7 ADAMTS8 ADAMTS9 ADAMTS9-AS2 ADAMTSL1 ADAMTSL2 ADAMTSL5 ADAR ADAT1 ADAT2
ADAT3 ADCK1 ADCK2 ADCK5 ADCY2 ADCY3 ADCY4 ADCY6 ADCY9 ADD1 ADGB ADGRA2 ADGRA3 ADGRB3 ADGRD1 ADGRE5 ADGRF3 ADGRG6 ADH5 ADHFE1 ADI1 ADIG ADIPOR1 ADIPOR2 ADIRF
ADISSP ADK ADM ADM5 ADNP ADNP2 ADO ADORA1 ADORA3 ADPGK ADPRH ADPRM ADPRS ADRA1A ADRA1B ADRA2A ADRA2B ADRA2C ADRB2 ADRB3 ADRM1 ADSL ADSS1 ADSS2 AEBP1
AEN AFAP1L1 AFAP1L2 AFF1 AFF4 AFG3L1P AFG3L2 AFMID AFTPH AGA AGAP1 AGAP11 AGAP2 AGAP3 AGBL2 AGBL3 AGBL5 AGFG1 AGFG2 AGGF1 AGK AGO2 AGO3 AGO4 AGPAT1
AGPAT2 AGPAT3 AGPAT4 AGPAT4-IT1 AGPAT5 AGPS AGRN AGRP AGT AGTPBP1 AGTRAP AGXT AGXT2 AHCTF1 AHCY AHCYL2 AHI1 AHNAK AHR AHSA1 AHSA2P AICDA AIF1L AIFM1 AIFM2
AIG1 AIMP1 AIP AIRE AIRIM AJUBA AK1 AK2 AK3 AK4 AK5 AK7 AK8 AK9 AKAP1 AKAP10 AKAP11 AKAP12 AKAP13 AKAP17A AKAP19 AKAP4 AKAP5 AKAP7 AKAP8
AKAP8L AKAP9 AKIP1 AKIRIN1 AKNAD1 AKR1A1 AKR1B1 AKR1B10 AKR1B15 AKR1C2 AKR1C3 AKR7A2 AKT1 AKT1S1 AKT3 AKTIP ALAD ALAS1 ALDH18A1 ALDH1A1 ALDH1B1 ALDH1L1 ALDH1L2 ALDH2 ALDH3A2
ALDH4A1 ALDH5A1 ALDH6A1 ALDH7A1 ALDH9A1 ALDOA ALG1 ALG10B ALG11 ALG12 ALG13 ALG14 ALG1L2 ALG2 ALG3 ALG5 ALG6 ALG8 ALG9 ALK ALKBH1 ALKBH2 ALKBH3 ALKBH4 ALKBH5
ALKBH6 ALKBH7 ALKBH8 ALLC ALMS1 ALOX5AP ALOXE3 ALPK1 ALPK3 ALPL ALS2 ALS2CL ALX1 ALX4 ALYREF AMACR AMBRA1 AMD1 AMER1 AMH AMIGO1 AMIGO3 AMMECR1L AMN1 AMOT
AMPD1 AMPD2 AMT AMZ2 AMZ2P1 ANAPC10 ANAPC11 ANAPC13 ANAPC15 ANAPC16 ANAPC2 ANAPC4 ANAPC5 ANAPC7 ANG ANGEL1 ANGEL2 ANGPT1 ANGPTL1 ANGPTL2 ANGPTL4 ANGPTL5 ANGPTL7 ANK2 ANK3
ANKAR ANKDD1A ANKFY1 ANKH ANKHD1 ANKHD1-EIF4EBP3 ANKIB1 ANKLE1 ANKLE2 ANKMY1 ANKMY2 ANKRA2 ANKRD10 ANKRD12 ANKRD13A ANKRD13C ANKRD13D ANKRD16 ANKRD17 ANKRD18A ANKRD18B ANKRD18DP ANKRD19P ANKRD2 ANKRD22
ANKRD24 ANKRD26 ANKRD27 ANKRD28 ANKRD29 ANKRD30BL ANKRD31 ANKRD33 ANKRD34C ANKRD35 ANKRD37 ANKRD39 ANKRD40 ANKRD42 ANKRD44 ANKRD46 ANKRD49 ANKRD50 ANKRD52 ANKRD53 ANKRD54 ANKRD6 ANKRD9 ANKS1A ANKS1B
ANKS3 ANKS6 ANKZF1 ANO10 ANO4 ANO8 ANP32A ANP32A-IT1 ANP32B ANP32E ANPEP ANTXR1 ANTXR2 ANXA1 ANXA11 ANXA2P2 ANXA3 ANXA4 ANXA7 ANXA9 AOC2 AOC3 AOPEP AOX1 AOX2P
AP1AR AP1B1 AP1G1 AP1G2 AP1M1 AP1S1 AP1S2 AP1S3 AP2A1 AP2A2 AP2B1 AP2M1 AP3B1 AP3B2 AP3D1 AP3M1 AP3M2 AP3S1 AP3S2 AP4B1 AP4E1 AP4M1 AP4S1 AP5M1 AP5S1
AP5Z1 APBA1 APBA3 APBB1 APBB3 APC APCDD1L APEH APH1A APH1B API5 APIP APLF APLN APLNR APLP1 APLP2 APMAP APOA5 APOBEC2 APOBEC3B APOBEC3C APOBEC3H APOBEC4 APOC1
APOC1P1 APOC3 APOD APOE APOF APOL1 APOL2 APOL6 APOLD1 APOM APOOL APP APPL1 APPL2 APRT APTX AQP1 AQP11 AQP3 AQP5 AQR ARAF ARAP1 ARAP3 ARC
ARCN1 AREL1 ARF1 ARF3 ARF4 ARF5 ARF6 ARFGAP1 ARFGAP2 ARFGAP3 ARFGEF1 ARFGEF2 ARFIP1 ARFIP2 ARFRP1 ARG2 ARGLU1 ARHGAP1 ARHGAP10 ARHGAP12 ARHGAP19 ARHGAP19-SLIT1 ARHGAP22 ARHGAP23 ARHGAP24
ARHGAP26 ARHGAP30 ARHGAP31 ARHGAP33 ARHGAP35 ARHGAP4 ARHGAP40 ARHGAP42 ARHGAP5 ARHGAP5-AS1 ARHGAP8 ARHGAP9 ARHGEF1 ARHGEF10 ARHGEF11 ARHGEF17 ARHGEF18 ARHGEF28 ARHGEF3 ARHGEF37 ARHGEF38 ARHGEF39 ARHGEF40 ARHGEF6 ARHGEF7
ARID2 ARID3B ARID3C ARID4A ARID5A ARID5B ARIH1 ARIH2 ARIH2OS ARK2N ARL1 ARL10 ARL14 ARL14EP ARL15 ARL16 ARL2 ARL2-SNX15 ARL2BP ARL3 ARL4C ARL4D ARL5A ARL5B ARL5C
ARL6 ARL6IP1 ARL6IP4 ARL6IP6 ARL8A ARL8B ARL9 ARMC1 ARMC10 ARMC12 ARMC2 ARMC3 ARMC5 ARMC6 ARMC7 ARMC8 ARMC9 ARMCX1 ARMCX2 ARMCX3 ARMCX6 ARMH1 ARMH3 ARMH4 ARNT
ARPC1A ARPC1B ARPC2 ARPC4 ARPC4-TTLL3 ARPC5L ARPIN ARPIN-AP3S2 ARPP19 ARRB1 ARRB2 ARRDC1 ARRDC1-AS1 ARRDC3 ARRDC4 ARSA ARSB ARSG ARSJ ARSK ARSL ART1 ART3 ART4 ART5
ARTN ARV1 ARX AS3MT ASAH1 ASAH2B ASAP1 ASAP1-IT1 ASAP2 ASAP3 ASB1 ASB13 ASB15 ASB16 ASB16-AS1 ASB18 ASB2 ASB3 ASB6 ASB7 ASB8 ASCC1 ASCC2 ASCC3 ASF1B
ASGR1 ASH2L ASIC1 ASIC3 ASL ASMT ASNS ASNSD1 ASPH ASPHD1 ASPHD2 ASPN ASPSCR1 ASTE1 ASTL ASTN2 ASXL1 ASXL2 ASXL3 ATAD1 ATAD2 ATAD2B ATAD3A ATAD3B ATAD5
ATE1 ATF1 ATF2 ATF3 ATF4 ATF5 ATF6 ATF6B ATF7 ATG101 ATG12 ATG13 ATG14 ATG16L1 ATG16L2 ATG2A ATG2B ATG3 ATG4A ATG4B ATG4C ATG4D ATG7 ATG9A ATG9B
ATIC ATL1 ATL2 ATL3 ATM ATMIN ATN1 ATOH1 ATOH7 ATOX1 ATP10A ATP10D ATP11A ATP11B ATP11C ATP12A ATP13A1 ATP13A2 ATP13A3 ATP1A1-AS1 ATP1A2 ATP1A4 ATP1B1 ATP1B2 ATP2A1
ATP2A2 ATP2A3 ATP2B4 ATP2C1 ATP5F1A ATP5F1B ATP5F1C ATP5F1D ATP5F1E ATP5IF1 ATP5MC1 ATP5MC2 ATP5MC3 ATP5ME ATP5MG ATP5MGL ATP5PB ATP5PD ATP5PF ATP5PO ATP6AP1 ATP6AP2 ATP6V0A1 ATP6V0A2 ATP6V0B
ATP6V0C ATP6V0CP3 ATP6V0D1 ATP6V0E2 ATP6V1B1 ATP6V1B2 ATP6V1C1 ATP6V1C2 ATP6V1D ATP6V1E1 ATP6V1E2 ATP6V1F ATP6V1G1 ATP6V1G2 ATP6V1H ATP7A ATP7B ATP8A1 ATP8B2 ATP8B3 ATP9B ATPAF1 ATPAF2 ATR ATRAID
ATRIP ATRN ATRX ATXN1L ATXN2 ATXN2L ATXN3 ATXN7 ATXN7L1 ATXN7L2 ATXN7L3 ATXN7L3B AUH AUNIP AUP1 AURKA AURKAIP1 AURKB AVEN AVIL AVL9 AVPI1 AVPR1A AVPR1B AVPR2
AXIN2 AXL AZIN1 AZIN2 B2M B3GALNT1 B3GALNT2 B3GALT5-AS1 B3GALT6 B3GAT2 B3GAT3 B3GLCT B3GNT4 B3GNT5 B3GNT8 B3GNT9 B4GALNT3 B4GALT1 B4GALT2 B4GALT3 B4GALT4 B4GALT5 B4GALT7 B9D1 B9D2
BAALC-AS2 BABAM1 BACE1 BACE2 BACH2 BAD BAG1 BAG5 BAHCC1 BAHD1 BAIAP2 BAIAP2L1 BAIAP3 BAK1 BAMBI BANK1 BAP1 BARD1 BARHL1 BATF BATF2 BATF3 BAX BAZ1A BAZ1B
BAZ2A BAZ2B BBC3 BBIP1 BBLN BBOF1 BBS10 BBS12 BBS2 BBS4 BBS5 BBS9 BBX BCAM BCAN BCAP29 BCAP31 BCAS2 BCAS3 BCAS4 BCAT2 BCCIP BCDIN3D BCKDHA BCKDHB
BCKDK BCL11A BCL11B BCL2 BCL2A1 BCL2L10 BCL2L11 BCL2L12 BCL2L13 BCL2L2 BCL2L2-PABPN1 BCL3 BCL7A BCL7B BCL7C BCL9 BCL9L BCLAF1 BCO1 BCO2 BCOR BCR BCRP2 BCRP3 BCS1L
BDH2 BDKRB1 BDKRB2 BDNF BDNF-AS BDP1 BEAN1 BECN1 BEND3 BEND6 BEND7 BEST1 BEST2 BEST3 BEST4 BET1 BEX2 BFAR BFSP1 BGLAP BGN BHLHE40 BICC1 BICD1 BICD2
BICDL3P BID BIK BIN3 BIRC2 BIRC3 BIRC5 BIRC6 BIVM BLCAP BLID BLM BLMH BLOC1S2 BLOC1S3 BLOC1S4 BLOC1S5 BLOC1S5-TXNDC5 BLOC1S6 BLVRA BLVRB BLZF1 BMAL1 BMAL2 BMERB1
BMI1 BMP1 BMP2K BMP6 BMP8B BMPER BMPR1A BMPR1B BMPR2 BMS1P4 BNC1 BNC2 BNIP1 BNIP2 BNIP3 BNIP3L BOC BOD1 BOD1L1 BOLA1 BOLA3 BOLA3-DT BOP1 BORA BORCS6
BORCS7 BORCS7-ASMT BPGM BPHL BPI BPTF BRAF BRAP BRAT1 BRCA1 BRCA2 BRCC3 BRD1 BRD3 BRD7 BRD8 BRD9 BRF1 BRF2 BRI3 BRI3BP BRICD5 BRINP2 BRIP1 BRIX1
BRK1 BRMS1 BRMS1L BRPF1 BRPF3 BRWD1 BRWD1-AS1 BRWD3 BSCL2 BSDC1 BSG BSN BSN-DT BSPRY BST2 BTAF1 BTBD1 BTBD10 BTBD19 BTBD6 BTBD7 BTBD9 BTC BTD BTF3
BTF3L4 BTG1 BTG2 BTG3 BTG4 BTN2A1 BTN2A2 BTN2A3P BTN3A1 BTN3A2 BTN3A3 BTRC BUB1 BUB1B BUB3 BUD13 BUD31 BYSL BZW1 BZW2 C10orf105 C10orf55 C10orf67 C10orf71 C10orf88
C10orf95 C11orf16 C11orf21 C11orf24 C11ORF48 C11orf52 C11orf58 C11orf65 C11orf68 C11orf71 C11orf86 C11orf91 C12orf42 C12orf43 C12orf57 C12orf60 C12orf71 C12orf75 C14orf119 C14orf132 C14orf39 C14orf93 C15orf40 C15orf61 C15orf62
C16orf46 C16orf86 C16orf95 C17orf100 C17orf58 C17orf75 C18ORF21 C18orf32 C18orf54 C18orf63 C19orf12 C19orf33 C19orf44 C19orf47 C19orf48P C19orf53 C19orf73 C1D C1GALT1 C1GALT1C1 C1orf115 C1orf122 C1orf198 C1orf21 C1orf216
C1orf226 C1orf35 C1orf50 C1orf53 C1orf54 C1orf56 C1orf74 C1QBP C1QL4 C1QTNF1 C1QTNF2 C1QTNF3 C1QTNF5 C1QTNF6 C1QTNF8 C1R C1RL C1RL-AS1 C1S C20orf141 C20orf96 C21orf58 C21orf91 C21orf91-OT1 C22orf23
C22orf31 C22orf39 C2CD2 C2CD2L C2CD3 C2CD4A C2CD4D C2CD5 C2orf15 C2orf42 C2orf68 C2orf69 C2orf76 C3AR1 C3orf18 C3orf36 C3orf38 C3orf49 C3orf52 C3orf62 C3orf80 C4BPB C4orf33 C4orf36 C4orf46
C4orf51 C5orf15 C5orf22 C5orf24 C5orf34 C5orf52 C6orf120 C6orf132 C6orf141 C6orf52 C6orf62 C6orf89 C7orf25 C7orf57 C8G C8orf33 C8orf34 C8orf44 C8orf44-SGK3 C8orf48 C8orf58 C8orf76 C8orf82 C9orf163 C9orf40
C9orf43 C9orf50 C9orf72 C9orf78 C9orf85 CA11 CA12 CA14 CA5BP1 CA7 CAAP1 CAB39 CAB39L CABIN1 CABLES1 CABLES2 CABYR CACFD1 CACNA1C CACNA1G CACNA1S CACNA2D1 CACNB3 CACNB4 CACTIN
CACTIN-AS1 CACYBP CAD CADM2 CADPS2 CAGE1 CAHM CALB2 CALCA CALCB CALCOCO1 CALCOCO2 CALCRL CALHM3 CALM1 CALM2 CALM3 CALR CALR3 CALU CALY CAMK1 CAMK1D CAMK2A CAMK2D
CAMK2G CAMK2N1 CAMK2N2 CAMKK1 CAMKK2 CAMKMT CAMLG CAMSAP1 CAMSAP2 CAMTA1 CAMTA2 CANT1 CANX CAP1 CAP2 CAPG CAPN1 CAPN10 CAPN15 CAPN7 CAPNS1 CAPRIN1 CAPRIN2 CAPS CAPS2
CAPZA1 CAPZA2 CAPZB CARD10 CARD19 CARD6 CARD9 CARF CARHSP1 CARINH CARM1 CARNMT1 CARNS1 CARS1 CARS2 CASC15 CASC2 CASC3 CASD1 CASK CASKIN2 CASP2 CASP3 CASP6 CASP7
CASP8 CASP8AP2 CASP9 CASQ1 CAST CAT CATSPERD CATSPERG CBARP CBFA2T2 CBFB CBL CBLB CBLL1 CBLN3 CBR1 CBR3 CBR4 CBS CBX3P2 CBX4 CBX5 CBX6 CBX7 CBX8
CBY1 CBY3 CC2D1B CC2D2A CCAR2 CCDC102A CCDC102B CCDC106 CCDC107 CCDC110 CCDC112 CCDC117 CCDC12 CCDC121 CCDC122 CCDC124 CCDC126 CCDC13 CCDC134 CCDC136 CCDC137 CCDC138 CCDC14 CCDC141 CCDC142
CCDC146 CCDC148 CCDC15 CCDC152 CCDC157 CCDC159 CCDC162P CCDC163 CCDC167 CCDC169 CCDC169-SOHLH2 CCDC170 CCDC171 CCDC174 CCDC175 CCDC18 CCDC180 CCDC183 CCDC184 CCDC186 CCDC198 CCDC22 CCDC24 CCDC25 CCDC28A
CCDC28B CCDC32 CCDC33 CCDC34 CCDC39 CCDC42 CCDC43 CCDC47 CCDC51 CCDC57 CCDC59 CCDC6 CCDC61 CCDC62 CCDC63 CCDC66 CCDC69 CCDC7 CCDC71 CCDC77 CCDC78 CCDC82 CCDC83 CCDC85C CCDC86
CCDC87 CCDC88A CCDC88C CCDC89 CCDC9 CCDC90B CCDC93 CCDC97 CCK CCL2 CCL20 CCL24 CCM2 CCNA1 CCNA2 CCNB1 CCNB1IP1 CCNB2 CCNC CCND1 CCND2 CCNDBP1 CCNE2 CCNF CCNG1
CCNG2 CCNH CCNJ CCNJL CCNK CCNL1 CCNL2 CCNO CCNP CCNYL1 CCP110 CCR1 CCR10 CCRL2 CCS CCSER1 CCSER2 CCT2 CCT3 CCT4 CCT5 CCT6A CCT6A2P CCT6A3P CCT6B
CCT7 CCT8 CD109 CD14 CD151 CD160 CD164 CD1D CD200 CD24 CD248 CD274 CD2AP CD2BP2 CD302 CD320 CD38 CD4 CD46 CD47 CD52 CD55 CD58 CD59 CD63
CD70 CD72 CD8A CD9 CD99L2 CD99P1 CDA CDADC1 CDAN1 CDC123 CDC14B CDC20 CDC20B CDC23 CDC25A CDC25C CDC26 CDC27 CDC37 CDC37L1 CDC40 CDC42 CDC42BPA CDC42BPB CDC42BPG
CDC42EP1 CDC42EP2 CDC42EP5 CDC42SE1 CDC42SE2 CDC45 CDC5L CDC7 CDCA2 CDCA3 CDCA4 CDCA5 CDCA7 CDCA7L CDCA8 CDCP1 CDCP2 CDH15 CDH17 CDH24 CDH3 CDH4 CDH5 CDH6 CDHR2
CDHR4 CDIN1 CDIP1 CDIPT CDK10 CDK14 CDK15 CDK16 CDK17 CDK18 CDK19 CDK2 CDK20 CDK2AP1 CDK2AP2 CDK4 CDK5 CDK5R1 CDK5R2 CDK5RAP1 CDK5RAP2 CDK5RAP3 CDK7 CDK9 CDKAL1
CDKL1 CDKL4 CDKL5 CDKN1A CDKN1B CDKN2A CDKN2A-AS1 CDKN2AIP CDKN2B CDKN2B-AS1 CDKN2C CDKN2D CDKN3 CDNF CDO1 CDON CDPF1 CDR2 CDRT4 CDS1 CDS2 CEBPE CEBPZ CECR3 CELA1
CELA3A CELF1 CELF2 CELF6 CELSR1 CELSR2 CELSR3 CEMIP CEMP1 CENATAC CENPA CENPB CENPBD1P CENPC CENPE CENPF CENPH CENPI CENPK CENPL CENPM CENPN CENPO CENPP CENPQ
CENPS CENPS-CORT CENPT CENPU CENPV CENPW CEP104 CEP120 CEP126 CEP128 CEP131 CEP135 CEP15 CEP152 CEP162 CEP164 CEP170 CEP170B CEP19 CEP192 CEP250 CEP290 CEP295 CEP350 CEP41
CEP44 CEP55 CEP57 CEP57L1 CEP63 CEP68 CEP70 CEP72 CEP76 CEP78 CEP83 CEP85 CEP85L CEP95 CEP97 CERCAM CERK CERS1 CERS2 CERS5 CERS6 CES2 CES4A CETN2 CETN3
CETN4P CETP CFAP119 CFAP157 CFAP161 CFAP184 CFAP206 CFAP20DC CFAP210 CFAP263 CFAP276 CFAP298 CFAP299 CFAP300 CFAP36 CFAP410 CFAP418 CFAP43 CFAP52 CFAP53 CFAP57 CFAP61 CFAP68 CFAP69 CFAP70
CFAP73 CFAP95 CFAP97 CFD CFDP1 CFH CFL1 CFL1P1 CFL2 CFLAR CFLAR-AS1 CFP CGA CGB1 CGB8 CGGBP1 CGN CGNL1 CGREF1 CGRRF1 CH25H CHAC1 CHAC2 CHAD CHAMP1
CHCHD1 CHCHD10 CHCHD2 CHCHD3 CHCHD4 CHCHD5 CHCHD6 CHCHD7 CHD1 CHD1L CHD3 CHD4 CHD6 CHD7 CHD8 CHD9 CHEK1 CHEK2 CHERP CHGB CHI3L2 CHIC1 CHIC2 CHKA CHKB
CHKB-CPT1B CHLSN CHM CHML CHMP1A CHMP1B CHMP2A CHMP2B CHMP3 CHMP4A CHMP5 CHMP6 CHN1 CHN2 CHORDC1 CHP1 CHPF CHPF2 CHPT1 CHRAC1 CHRD CHRM1 CHRM4 CHRNA1 CHRNA3
CHRNA5 CHRNA9 CHRNB1 CHRNB3 CHRND CHRNE CHRNG CHST1 CHST10 CHST11 CHST12 CHST14 CHST3 CHST4 CHST7 CHSY1 CHSY3 CHTF18 CHTF8 CHTOP CHUK CHURC1 CHURC1-FNTB CIAO1 CIAPIN1
CIART CIB1 CIB2 CIDEA CIDEB CIDECP1 CIITA CILP CILP2 CIMAP2 CIMIP1 CIMIP2C CIMIP5 CIMIP6 CINP CIPC CIROZ CIRSR CISD1 CISD2 CISD3 CISH CIT CITED1 CITED2
CITED4 CIZ1 CKAP2 CKAP2L CKAP4 CKAP5 CKB CKLF CKLF-CMTM1 CKM CKMT2 CKS1B CKS2 CLASP1 CLASP2 CLASRP CLBA1 CLCF1 CLCN2 CLCN3 CLCN4 CLCN5 CLCN6 CLCN7 CLDN1
CLDN12 CLDN15 CLDN20 CLDN23 CLDN25 CLDN3 CLDN4 CLDN5 CLDN6 CLDN7 CLDND1 CLDND2 CLEC11A CLEC16A CLEC2B CLEC2D CLEC3B CLHC1 CLIC3 CLIC4 CLINT1 CLIP1 CLIP2 CLIP4 CLK1
CLK2 CLMB CLMP CLN5 CLN6 CLN8 CLNS1A CLOCK CLP1 CLPP CLPTM1 CLPTM1L CLPX CLRN1-AS1 CLRN3 CLSTN1 CLSTN2 CLSTN3 CLTA CLTC CLU CLUH CLYBL CMAHP CMAS
CMBL CMC1 CMC2 CMC4 CMIP CMKLR1 CMPK1 CMPK2 CMSS1 CMTM2 CMTM3 CMTM4 CMTM6 CMTR1 CMTR2 CNEP1R1 CNIH1 CNIH3 CNIH4 CNKSR3 CNN1 CNN3 CNNM2 CNNM3 CNNM4
CNOT1 CNOT10 CNOT11 CNOT2 CNOT3 CNOT4 CNOT6 CNOT6L CNOT7 CNOT8 CNP CNPPD1 CNPY1 CNPY2 CNPY3 CNPY4 CNR1 CNRIP1 CNST CNTD1 CNTF CNTFR CNTLN CNTN5 CNTNAP1
CNTROB COA1 COA3 COA4 COA5 COA6 COA7 COA8 COASY COBL COBLL1 COCH COG1 COG2 COG3 COG4 COG5 COG6 COG7 COG8 COIL COL10A1 COL11A1 COL12A1 COL13A1
COL14A1 COL15A1 COL16A1 COL18A1-AS1 COL19A1 COL1A2 COL20A1 COL21A1 COL22A1 COL23A1 COL24A1 COL27A1 COQ8A COQ8B CPAP CPLANE1 CRMA CRYBG1 CYBC1 CYREN CZIB DCPH1 DEPP1 DGLUCY DMAC2
DMAC2L DNAAF19 DNAAF8 DNAAF9 DNAI7 DORIP1 DRC12 EMSY ERG28 FAAP100 FAAP20 FAM241A FERRY3 FIMP1 FIRRM FMC1 GATD3 GET3 GOLM2 GON7 GPAT3 GPAT4 GPRASP3 GRK3 HDHD5-AS1
HDIP1 HIKESHI HPF1 HROB IFT38 IFTAP IHO1 ILRUN INAVA INTS13 JHY KCNJ5-AS1 KICS2 KNL1 KYAT1 KYAT3 LIAT1 LINC02693 LINC02694 LINC02817 LINC02872 LINC02875 LINC02902 LINC02908 LINC02909
LINC02913 LINC02915 LINC03042 LMTK1 LTAP1 MACIR MAIP1 MAPDA MCUB MICOS13 MIR1915HG MIR646HG MISO1 MIX23 MOSMO MRNIP MTNAP1 MTRFR MYG1 NAXD NAXE NCBP3 NDUFAF8 NICOL1 NKAPD1
NOCT NOPCHAP1 ODAD1 ODAD3 ODAPH ODR4 PAK6-AS1 PALM2AKAP2 PAXX PCARE PCOTH PEAK3 PEX39 PGCKA1 PGGHG PHAF1 PIERCE1 PKD1L1-AS1 POLR1G POPDC1 POPDC1-AS1 PRMT2IP PRXL2C PVALEF QNG1
QTGAL RAB5IF RBIS REX1BD RIMOC1 RIOX1 RLIG1 RMC1 RMP64 RNF32-DT RPP38-DT RTL10 RTRAF RUSF1 S1PR3 SAMTOR SELENOH SGF29 SHLD1 SLF1 SLIRP-OT1 SMIM29 SNHG28 SNHG32 SPACA9
SPACDR SPATA31G1 SPINDOC SPMIP3 SPOUT1 SPRING1 STMP1 STUM SVBP TCIM TEDC1 TEDC2 TEX55 TIMM29 TMEM121B TMEM250 TMEM266 TMEM267 TMEM268 TOP6BL TRAPPC14 TRIR TRMO TSLIG2 TWNK
UQCC6 UTP4 VMA22 VPS35L VPS50 VXN WASHC3 WDCP XTBD1 YJU2 YJU2B YWHAH-AS1 ZFTA

Gene set: H3K4me1_skeletal muscle myoblast_hg19_1
